Organism: Homo sapiens
Source: Enrichr library ARCHS4 IDG Coexp
Set type: genes whose expression correlates most with the named gene across public RNA-seq samples
Resource: http://amp.pharm.mssm.edu/archs4

Genes (299):
LDHAL6CP, TMEM212, POLR2J3, LYPD5, STOML1, CTD-2206N4.4, F2RL3, UQCRHL, ZNF969P, PRR19, ZNF99, WDPCP, C5AR2, ATP1A4, ZNF674, ABC7-42404400C24.1, TVP23C, PTGES3L, RP11-15G8.1, DDX50P1, GEMIN6, PKD1L2, AGO3, C4orf36, HAP1,
FBXO48, CCDC38, RP11-455G16.1, CATSPER2, P2RX5-TAX1BP3, AC110926.4, ZNF814, WFDC1, ZNF793, WNT9B, GUSBP5, OR7D2, OAZ3, CHST12, RILPL1, TPTE2P2, KCNG4, CCNB3P1, TRMT10B, XPNPEP3, AP006285.1, GTF2IP7, AGBL4, CYB5R5, MRPS17P1,
RPS6KA5, LINC03042, CFAP92, SLC36A2, CCDC150, GLIPR1L2, ZNF716, TCEANC2, SCLY, AL354828.2, UGT2A1, DAPK2, GRM6, POU5F2, ZBTB8B, EFCAB3, KLC3, ZNF445, RNF125, PCDHGA8, ZNF724, ACOT11, CTD-2521M24.4, WTIP, SPACA6,
WHAMMP3, ZC3H11D, PCDHB13, CRYBB2P1, GLB1L3, RNFT2, TCAF2, CRX, CCDC169, KRTAP9-6, MYO15A, MTND4P30, RRN3P1, RP11-111M22.2, AC016712.1, OPA3, LRMDA, ORC4, CNR2, TMEM213, BNIP3P28, AC005281.1, SEPTIN7P2, DZANK1, ZNF70,
NOTO, ACOXL, CCDC122, RP11-74M13.4, RP11-566K19.12, ASB18, CFAP69, FLJ42102, AP006285.2, EIF3EP2, HCAR1, AP003068.18, ZNF726, PCDHB1, STPG1, ZDHHC15, SPRYD4, FAM221A, OLA1P3, MORN3, AC074019.2, USHBP1, ADAMTSL3, CTC-281F24.3, SH2D3A,
TRIM73, PCDHGA6, CTB-134H23.3, YWHAQP5, TMPRSS11BNL, IFT22, CDKL5, PXMP4, HERC2P5, RP5-1000K24.2, ZNF347, AC012454.4, MCF2L2, MPLKIP, RP11-231P20.2, LCTL, ZNF665, FOXL2NB, PACRGL, HOGA1, RP13-130D24.1, RP3-449O17.1, PGBD4, GNRHR2, TSLIG3C,
TSGA13, CTD-2547L16.3, RP1L1, SLC26A8, KIR3DX1, NOS2P3, PDCD6IPP2, SLC9A4, SPINK9, INPP5B, AL365202.1, CTC-539A10.7, PDE11A, SLC52A1, ABCA9, OTUD6A, AP4S1, ZNF774, BCAS4, RP11-586D19.1, PPP5D1P, SPC25, ACTR3C, GALR1, TMC7,
OR7E94P, AC073065.3, MDS2, TMEM105, ALG14, SPIRE2, TMEM192, KIAA2012, PDE4C, CCDC30, ZNF101, STK3, TMEM266, CNKSR3, AC008565.1, RP11-169L17.3, RP11-749H20.3, SLC25A16, CMB9-22P13.1, CRPPA, RP11-339B9.1, SPATA6L, ABCB9, HRH4, ZNF382,
ZNF829, ASB3, IZUMO2, ZNF8, NPAP1, ZNF891, FAAP24, FAM227A, GSTO2, RP11-286N22.8, CEACAM22P, HMGB1P39, CFAP97D1, RP11-153M7.3, RP11-77H9.1, ZNF670-ZNF695, AMD1P4, XKR9, CFAP221, RP11-570L14.1, ZNF556, RP11-536C10.3, IFT20, AP005901.1, C1orf167,
EFCAB11, OPHN1, SLC27A5, ACTG1P9, GSTT4, SLC35E3, NICN1, SLFN12L, HELB, MAS1, FAM228B, CFAP74, TMEM116, RP11-2I17.1, ZNF26, RGPD5, DHODH, PCDHA9, RP1-34L19.1, GPR82, FAM153CP, NPFFR1, OLA1P2, GYG2P1, RP11-484L7.2,
TOGARAM2, MPV17L, C2orf81, MTCO1P25, HNRNPA1P54, CA5A, HTN1, PCBD2, GTF2IRD2, IZUMO1, PCDHA4, MOGAT3, RP11-646I6.3, C2orf92, PRSS27, SLC14A2, AL049794.1, ZNF506, LINC02898, DISP2, LRTOMT, RAD51D, RP11-58E21.1, ZNF320, LRRC36,
AC156455.2, LHFPL5, PLA2G4C, TSPAN10, HMGB1P8, HYKK, CTD-2554C21.2, ZNF713, MINAR2, NUGGC, TLCD2, LRRC74B, KCTD19, ZDHHC24, EFCAB12, NOS1, RP1-76C18.1, KIF6, INO80C, RP11-551L14.4, ACKR2, CCDC200, MKRN9P, FER1L5

Set: ADGRD2 IDG GPCR ARCHS4 coexpression
